chemokine (C-C motif) ligand 21 signaling pathway
Rattus norvegicus, Gene Ontology annotations

The series of molecular signals initiated by the binding of the C-C chemokine CCL21 to its receptor on the surface of a target cell, and ending with the regulation of a downstream cellular process, e.g. transcription.

Identifier: GO:0038116
Synonyms: CCL21-mediated signaling pathway; chemokine (C-C motif) ligand 21 signalling pathway
Parent terms: is a chemokine-mediated signaling pathway
Child terms with annotated genes: CCL21-activated CCR7 signaling pathway (2)
Aspect: biological process
Evidence codes: ISO sequence orthology

Genes annotated directly (3):
- Wnk1 (WNK lysine deficient protein kinase 1): involved in, ISO
- Oxsr1 (oxidative stress responsive kinase 1): involved in, ISO
- Ccl21 (C-C motif chemokine ligand 21): involved in, ISO

Further genes annotated to more specific terms (1):
Ccr7
